Set: CA1 field, right
Species: Homo sapiens
Database: Harmonizome dataset Allen Brain Atlas Adult Human Brain Tissue Gene Expression Profiles
Set type: tissue
Association: gene-tissue associations by differential expression of gene across tissues
Measurement: gene expression by microarray

High expression (1638):
ECPAS, DUSP8, TRAF3, MOB1B, INCA1, RFK, SH3RF1, AP2B1, KCTD13, LRP3, SOBP, ARPC2, CUL1, GTF3A, PIK3R2, PTTG2, COPS9, FKBP1B, CFL1P1, FOXD4L3, TMSB4XP8, PTTG1, FARP1, MARK4, ACTR2,
PPP1R9B, LRRC75A, TMSB4X, PTTG3P, TSPAN16, CHMP1A, ACTR3B, LOC391722, HIGD2B, PANK2, BHLHE22, NEDD4L, NDUFAF6, COL4A1, FIBCD1, MTHFD1, EPB41L4A, TSNAX, FGA, PTPN13, CHPF, DOCK4, HS6ST3, CCNY, SKA3,
NRL, DNAJB5, EGLN1, PGAM5, CCDC43, NF2, CNIH2, PPP3R2, POU3F1, LDOC1, ACTR3BP2, CCDC9, DOK6, MYL12B, COL5A2, PPP3R1, LANCL2, EXT1, NCAPG2, RRP1, IQSEC2, GIT1, HRK, GTF2H1, ZNF184,
ARHGAP10, ARPC4, DLGAP4, USP46-DT, CALM3, SUB1, LIPC, GBP6, FAM25A, MMP17, VXN, BBLN, SNRPB2, NCR1, LOC391334, UFM1, CCDC112, CHCHD6, CAPZA2, YJEFN3, AKIRIN2, MAN1A1, FBXL18, CYP4F35P, ZNRD2,
PTPRN2, WIPF3, CCDC85B, ZNF467, DUSP23, GNAQ, MAPKAPK5, MRPL3, PNO1, POTEM, AFF3, SMARCA1, PTRH1, TBC1D28, ACTB, ARID5A, AP3S1, IDS, CTXN1, WASL, DEAF1, ARL15, RAVER2, PGBDF, RASGEF1A,
PRRT1, RPS6KC1, RGL1, PKP2, DYRK2, CDC42BPB, RFC5, CRNKL1, COL24A1, OXCT1, CALU, UBE3A, FAM25C, KLF3-AS1, F12, CEBPE, LOC100133211, BLTP3B, POTEKP, SYT5, ANKRD33B, RITA1, ATXN7L2, CLIC2, FBXO34,
SACK1H, STC2, TLE1, ALPK1, DDX49, IRS2, CCZ1, NDUFAF8, THSD4, AP5S1, RFPL3S, PLPPR2, HOMER2, GGN, PPP3CB, PRICKLE2, MRC1, LOC645166, ABRACL, FILIP1, ZNF667, CCN3, EXO1, CCDC34, GPD2,
LOC100418883, CCBE1, GOLGA7B, MAPKAPK5-AS1, CALHM6, ACTG1P4, YWHAE, CARMIL2, CCZ1B, PPFIBP1, WNT8A, RAB39B, LSM3, SOFU1, SYNGAP1, DCAF11, DYNLL1, KCNN2, TMEM150B, DDX10, KL, ARHGDIB, ANKS1B, CDC5L, KIRREL2,
CFAP157, INTS1, WBP11, TDRD9, CATSPERZ, LOC728673, CALM1, SERTM1, MECR, SH3BGRL, TEX2, SIRAL1, DMAC2, WBP11P1, EPHA5-AS1, MTUS2, CLSPN, DGKH, AGAP2, PGM5-AS1, CPNE8, RHOT1, CLMB, JPH3, TOMM5,
PRKCG, SRP14P1, STAP2, SEMA6B, KPNA2, NDUFA3, DACH2, YWHAH-AS1, ACTR3, TNFRSF14, MED29, BRMS1, CFL1, HSPA14, DLG3, SYT17, SHISA7, BTC, WNT3A, MYO16, TBC1D1, OR10G3, SH3BGR, NUP93, ADRB2,
CAPZB, POU3F3, WDR86, MIF, NOS1AP, MB, MARCHF4, CRIPTO, CHRNB1, PFN1, NUTM2F, APOC4, JMJD4, GRIA3, CLIC6, PALMD, CRMP1, CLMP, LIMD2, DDX41, LEF1-AS1, ARHGEF3, KIAA1671, DBN1, MAPK8IP1,
ARPC5, KLHDC7B, USP46, ADRA1D, FGF4, SYNPO2, PCDHGC5, PPARG, PACS1, ANKRD20A7P, KCNQ2, SPEG, TMEM181, ITGA9, LOC440173, TCL1A, LOC646903, CHST7, DCDC2B, PI15, MAP3K10, DAP, MIR7-3HG, EPHA5, CHRNG,
CPLX2, NECTIN1, NCKAP1, GABRA3, VCX3A, DCAF13, REP15, ATF5, HSPH1, PVT1, BPIFB3, WASF1, DLK2, SPATC1L, PLPPR4, UBXN2B, DUSP4, OR13C2, LOC284441, CENPW, MR1, ZNF37A, MMD, LOC100132304, GNAZ,
LRRC37B, PLPPR3, ZPR1, DDX10P2, FAM194C, PFN2, KSR2, RYR3, GINS2, MOCS2, UQCR10, STIM2, CELF3, PRKAR2B, CORO1C, LOC100130331, PRSS12, PPP2R5C, PPP1R2B, RAPGEFL1, SPHKAP, SPANXN2, MET, P2RX2, FAM30A,
LMBRD2, HUNK, ANKRD20A8P, TOMM34, CEMIP2, SCN3B, FDX2, PHTF2, RPL26L1, ATP9B, NSMF, HNRNPLL, TRNT1, LINC00671, ST6GALNAC5, CIBAR1P2, PRKCA, SIPA1L3, INKA2, THBS3, GRXCR2, CAP2, FBXW12, SSX2B, ITIH6,
NIBAN1, ITGA8, CACNA2D1, E2F3, CAPN10, PALS2, RNF113B, TNNI3, ANKRD20A9P, PABPC4, KYAT3, EFCAB5, DYNC2LI1, TBC1D26, TEKT5, SNX32, RAB8A, TNFRSF10B, PEX5L, POPDC3, CEBPA-DT, BAAT, KCNMB2, LIN54, QTRT2,
ADD2, UTP4, RALB, CTAGE10P, RIMBP2, ENTREP2, CABP7, BNIP3L, DLGAP3, TEKTL1, PLPPR5, PLK2, SETD3, DLG4, ZNF286A, FEZF2, LOC440934, LARGE1, TRAPPC6B, HPCA, THOC7, RNF6, LYRM9, NHP2, EIF4BP3,
PARP8, MKI67, UBE2W, ZBTB9, PRKCI, ZNF189, RALGPS2, PPM1M, GRAP, RARA, LRRC4B, TNR, GRIA2, VWA7, EFL1, VPS37B, ARPC3, GRIA1, DMD, SNRPC, NEK10, PTGR1, NOVA2, NR3C2, C1D,
CISD3, CNKSR2, R3HDM4, B4GALNT3, RIPOR2, TSPYL2, KLF3, DNAL1, HNMT, PRMT3, UBALD1, POLR2J, PPP6R1, NME2P1, PAM16, YWHAB, ZDHHC14, TSPAN5, B3GAT1, RSPO3, SLC8A1, SPTBN2, ECHS1, GIMAP1, PLAC9,
STUM, H2BC12, GABRA5, ARHGAP39, DPYSL4, HYCC1, PPM1E, POLR2L, MAP2, KCNK4, GASK1B, ATP6V1H, SAMD15, ZNF23, SYNPO2L, EP400P1, GPR22, AP1AR, CPNE6, CEBPB, SSBP4, NME2, MRGPRD, UBE2D1, PDXDC1,
PROS1, CYP2F1, MTMR1, DYRK1B, MAPRE3, RIIAD1, C16orf78, RNF11, PSD, ADORA2B, NDUFAF7, ZFTA, ASTN1, CACNB1, IMMP2L, GTF2H5, KIT, TRPC4, C3orf52, CNIH3, NRP1, MEIG1, DNAL4, NME1, SMPD3,
CAMK2B, YWHAEP5, DCANP1, DNAJC14, PDHB, C1orf52, B4GALNT1, SAMD3, RRAS2, OCIAD2, PLEKHN1, PTPN9, ZNRF4, CREB3L1, C11orf97, ERICH3, MNT, LINC00319, BAIAP2, EPHA6, MAGEC3, NT5C3B, B3GALT6, CHD3, BCAS4,
CFAP107, ACOT8, ABI1, GIP, LOC145837, GVINP1, MYCNOS, TBPL1, SORT1, HDIP1, RBBP8NL, CRIPT, EGF, ZNF517, EBF4, DMWD, SUSD4, DTNB, ZSCAN2, MYPOP, MINK1, PHF14, SCN8A, METTL1, SUMO1,
ZNF277, PTPRU, CCDC71L, CDC40, CD24, SLA, ZC3H15, SLC24A3, RGS7, ABHD17AP3, NOCT, WNK4, NOP16, LOC100130264, MEGF9, RARRES1, LOC100129291, DSCR4, RTN4RL1, LINC02693, RNASEH1, CBFA2T2, TTC3, DNAJC24, CAPRIN1,
LMTK3, CELSR2, GPALPP1, LRRC27, EPS15, EIF4E3, C16orf54, CPT1C, PPP1R16A, CHST8, HSPBP1, TESC, VPS50, MYL11, ZNF18, SPATA31G1, DYNLT2, MRPS11, LRRC7, RAB15, SEL1L2, ZFP69B, NEUROG2, PNPLA3, MED15,
DDX19A, EXOC6, VSTM2L, C7orf57, EIF5B, ASPDH, SIRPG, SEH1L, TTC23L, MAP2K5, DAGLA, FAM151B, NSUN3, MFSD12, MGC45800, NEUROD6, TJP3, C8orf88, NDUFS5, FLJ38576, FYB2, THBD, GAPDHS, GRID1, SYPL2,
TMOD3, SLC34A2, AKNA, BTBD1, BAHD1, GATAD2A, CACNA1E, ACP1, MORC1, FGF13, KIAA0319, MRPS17, CLPSL1, PALM, MOK, ATXN10, TP53RK, ERLIN1, DSCAML1, SYNPO, SUN3, CACNG8, SEPTIN3, PCDH1, FAM32A,
GABRB3, AKAP5, ZC3H12B, GRIN2B, SLC25A23, LUC7L, C1QTNF9B, LRP12, DPF1, THY1, UCHL3, ZNF69, ZNF101, KDM1B, PPP3CA, IL27RA, TMED10P1, SLC25A22, CTAGE1, CTPS1, HTR1A, RSPH14, CARM1, TMEM150C, TTC39C,
TAF10, FLACC1, PPP6C, STK36, TFE3, AGAP3, LTV1, CEBPD, RNF10, TTC19, ABCC12, GALM, PRSS57, MAP4K3, LINC01116, MRPL1, AAK1, SNTG1, KLHL2, WDHD1, STRN4, COL4A2, ZBTB2, PIERCE1, ITGA4,
ZNF730, HNF1B, MISO1, KSR1, KCNAB1, SHANK2, CCN2, CYFIP2, TAFA1, BASP1, NDUFAF4, TRAF5, DNAI2, C20orf173, CCDC170, KPNA3, MIR9-2HG, DNAH9, FAM131A, USP12, ZNF732, ING5, DUSP6, VPS8, RGS14,
WDR47, DUSP5P1, APEX1, FGD1, PWWP2B, MSH3, MIR22HG, OR1L4, TAF9, DCDC1, TK1, UBXN11, SLC25A16, IFT20, LCN1, PPP1R7, ODAM, SHANK3, ARL6, ITGA1, YWHAZ, ZNF91, EFNA4, TRAF7, RECK,
DENND1A, SHC1, S100A14, PPP1R11, AIMP2, SIGLEC11, IL23A, SMIM1, SLC10A1, CFAP221, NLGN2, KRT8P41, PLXDC2, POLR3E, TPM1, APP, SMIM10L2B, LOC644172, RIN1, TATDN2, NUTM2E, CD200R1, TOP1MT, GPR78, RASGRF1,
ATP5PF, ZDHHC19, RSRC2, DNAJC25-GNG10, ATP6V1E1, PPP4R4, EGR2, PACRGL, LINC01565, DDN, COX7C, PMS2P2, RSPH4A, CSRNP3, HEXA-AS1, GRB14, C20orf181, ZNF804A, B3GNT4, ZWINT, MED31, ST6GALNAC6, GLYATL2, PTPN1, LILRA4,
CDH11, CHP1, XPO7, SPRR4, C16orf46, PCSK7, KCNQ1DN, MORN2, PYCR3, LY6E, PIK3AP1, DLG2, SPAM1, SAP30BP, USP9X, ZMAT3, ANKRD20A3P, AK5, RAB8B, TBL3, HPD, DKFZp434L192, FLJ45079, MTA3, GARIN1B,
RNF44, TTLL10, DPYS, VGLL2, LINC01547, GMEB2, CHRNA9, NDUFS5P7, TRPC1, SELE, RAP2B, BCL11B, ZMYND11, C1QBP, OR1E1, FAM78B, ANKRD20A12P, TSC22D1, DUSP8P1, CEP19, C9orf152, CDK5R1, GUF1, SEC61B, MIA2,
C7orf25, SLC17A7, TXNL4A, KRT85, NELL2, B9D1, CDK17, CTAGE6, LRRN2, ATXN3L, CACNA1H, KMT2D, SOWAHA, MEF2D, ZNF831, VAMP2, DPP6, B4GALT2, DRC9, EVPL, SEPHS2, UBE2S, NR1I3, PCDH8, FABP3,
TMEM200A, MED19, PGBD5, ABHD17A, MPPED1, RASL11A, ANKRD42, DNAJA3, SPMIP2, LINGO3, DNAAF11, PRND, RAMP1, RAB3D, ACTBL2, DNAJC10, KLHL36, GRK3, RGS7BP, VPS26B, PSRC1, MOCS3, CSHL1, CASD1, UBQLN2,
UBD, ARFRP1, AZI2, DDI2, CALM2, NUDT1, PARM1, IL17C, FAM149A, TAC4, NIPSNAP1, ZMAT2, DDAH1, MAGEB1, ROGDI, TDRG1, ARHGAP44, TBCD, UBR5, ARHGDIA, BRSK1, DDX20, STX12, PTPRA, HBG2,
TMEM198, OR2A5, PP14571, PPM1F, NDFIP2, WNT10A, PPP2CB, PES1, KCNH3, YARS1, MTCL3, ADAMTS10, TRIQK, SDAD1, RPP30, FAM9B, RPP38-DT, WFDC3, ENO4, ZNF764, NEURL1B, FBXL19-AS1, CEBPA, TXNDC17, CCL17,
GFUS, CHRND, PCOTH, PPP1CA, ATP1B4, LOC554207, PRB4, ALDH3B1, SELENON, IPPK, DCTN1-AS1, HBG1, CDC37L1, WIZ, CAMK1, GSKIP, METTL26, PPIL6, CHIT1, RBP2, H2AC1, CDHR5, ACRV1, B3GALT5-AS1, TMEM74,
PAPSS1, MAJIN, FAM193B, IFT22, ELMOD1, CT47A11, FAM174B, MDH1B, CHRNA1, ARNT2, SYTL5, C20orf141, NDUFS5P2, LIG4, MCTP2, NXN, RASA4CP, BEX4, FLJ22184, RRP7A, ZFYVE27, APOBEC3B, NUP62CL, SHBG, MLLT3,
PARVA, PTPN7, CNRIP1, BCL7B, LOC100289060, EOLA1, DTX3, SLC22A7, LCE1A, ALYREF, C22orf46P, TENM2, RAX, RUVBL1, ANKRD20A5P, RTN4RL2, WDR1, UBQLNL, TMEM106C, B9D2, CFAP92, ATP5MK, STXBP5, LRRC2, GTPBP4,
HTR4, WNK2, ABHD17C, GRM5, IGFL4, CCL16, SETP10, SLC17A3, RBM34, LOC100288929, DCLK2, MIDN, SPMIP9, OR1I1, ASPHD1, C6orf132, EVC, DPM2, NCOA2, SCHIP1, ASB18, ALDH8A1, SBF1, KRTAP22-1, CLINT1,
MRTFA, SPC24, LINC00239, C9orf78, SAXO2, COX6C, CTRB2, ZNF473CR, SPATA24, C22orf31, NLGN4X, DAP3, CRYBB3, SETMAR, ANKRD20A13P, ZCWPW2, PPP2R2B, RBBP5, SMIM30, LARS1, LOC401777, CMIP, MAL2, PCNX3, BRINP1,
LOC100130856, PCDHB3, ARID1B, SMTNL2, UBAP2L, FAM171B, CMAS, PA2G4, HFE, MAGEA8, ARRB1, NLGN4Y, GHSR, VWA5B1, TFDP3, NR4A3, CSMD2, TPRX1, TFDP2, LOC100131482, SULT1C2, IL36A, GSR, NUMB, SMIM11,
KREMEN1, UBE2B, BCL11A, ATP5PD, CDKN2A-AS1, ZNF883, CNTN1, TBX15, MYH9, RELB, HAPLN3, DGKZ, HYKK, ABHD6, FUOM, LOC100128979, NOLC1, SHISA6, GPR27, FAM181A, JAKMIP1, COX7A2, CGB1, TCF20, OR52E8,
GRIP1, FFAR1, BZW1, LOC646719, C2orf72, ARGLU1, RFLNB, PLPBP, BMAL2, UBLCP1, AJAP1, C4orf36, LY6H, LOC100289143, TG, ARF1, C1DP3, COPZ1, VPS18, TRIM5, UBE2O, FLJ11292, KLHL11, TPM3P9, ATF7IP2,
MSLN, ASIP, FERD3L, RYR2, OVCH1, ENTPD7, PSMA7, MLF1, NFYB, FCGR3B, TSGA10IP, CMPK2, ZNF440, CEP20, TCERG1L, RC3H2, ARL16, RAB3A, LOC145783, PCDHB2, KIF12, BANF1, FANK1, TEAD1, PTPRE,
RTF1, ABHD17AP4, SCGB1C1, PPP1R2, CHST9, MIR99AHG, SPRY1, SLITRK2, ALMS1P1, POLR1G, ANO5, NRIP3, C1QL2, USP25, CSAG4, NFAM1, FBLN1, PIP5K1C, MIEN1, ACAD10, MBOAT2, H2AB1, MCOLN3, IFT74, SPATA31C1,
KDM2A, ATP2A2, SCARB1, NDUFAF5, FBRSL1, C22orf15, UNC93B5, STX17-AS1, APOA4, TCP11L1, RNF32, LOC729603, MYCL, ST8SIA3, PPIAP26, IBSP, GRB2, FAM95B1, DPY19L3, KIAA0753, MARCHF10, HCG9, PLCB2, DOCK9, TBC1D30,
B3GALT1, TMA16, TRIM16, SOSTDC1, GNAO1, SEMA4B, IGSF9, IFT81, BCLAF3, LOC728470, APC, TCEAL1, SRPX2, RAB7A, ZNF626, OTUB2, PRODH2, OR4C12, NNMT, SLC16A2, VPREB1, SAA2, LOC400684, SDCCAG8, RASAL1,
LOC392196, ATP2B1, CRYGN, NCCRP1, MGC72080, ADORA2A, LOC645752, HNRNPCL1, MAPK1, WAS, KPNA4, FCN1, BEX3, VIL1, GDI1, EPHA7, DDX4, ITPA, OR2T12, CXCR3, MAMSTR, PRM3, NBN, HEY1, GP1BB,
PCDHB17P, UGP2, RAPSN, FOXB2, XPO6, NHLRC4, BRD4, OR2G6, ZNF763, INTS5, CACTIN, GMIP, LZTS1, GDF7, OR4D10, ZDHHC23, DGKQ, TLK1, CENPS, C2orf66, IGFBP4, LRRTM1, OTC, TLNRD1, DCC,
PCDH19, DKKL1, LINC00261, ARFGAP2, HORMAD2, OR2C1, INHBE, GPR161, REXO1, GRSF1, CNN1, ANAPC1P1, KLF16, GUK1, LRRC10B, MIS18A, TRIM49B, TOP1P1, PDS5B, SNUPN, RPEL1, CCDC30, ESD, LMAN2, DAAM1,
SYDE2, KRTAP17-1, PRSS21, AZIN2, MYOZ1, BOLA2, MMP21, COA8, OR5V1, TACC2, PIP5K1P1, GATA4, SLITRK3, TPGS1, BNIP3, NIP7, PRCC, TAOK2, NOBOX, COX7A2L, RBM11, BCR, ADH4, RABL2B, GNA14,
SYT16, NHLH1, NPM3, NPY5R, CHCHD3, PF4V1, NPTX2, KLHL14, XYLT1, FNIP2, KRTAP4-8, JDP2, LINC01551, ARC, FAM171A1, ERO1B, MRPS33, RSPH10B, BOC, IGSF22, INHBA, EFR3A, ADRA2C, NAGPA, EPN2,
LOC339352, RIPK2, SPRED3, DDX54, SAMHD1, TMEM255B, RSL24D1P11, MAP3K7, MYOD1, PFN3, SSUH2, RNASEH2C, MOXD1, ZNF114, GALNT18, OR1F1, SAFB, FEV, FOCAD, ARRB2, PMS2P5, ZNG1F, CPN1, EPCAM, CALCOCO1,
TRAPPC14, LOC100288911, TSPAN32, WDR26, SLC30A9, GMNC, CAMKV, TRIM61, MPZ, TIPE3, SAA1, TPT1P13, S1PR4, LINC03042, RAPGEF5, SYCE1L, ARMC1, CIB3, UHMK1, SPINK7, RCOR1, A4GALT, CPE, IFT52, EFNA3,
CNR1, PLAC8, DNAJB11, CFAP206, SOX11, LOC400553, LRRFIP1, C2CD2L, ZNF771, SULF2, ERVV-1, PELI1, CFAP44, RSPH6A, CFAP68, NAPA, RUNX2, PSKH2, PDHX, FOXP1, THSD7A, CLPSL2, PTRH2, POLR2A, ANO9,
APRT, LARGE2, MGAT3, AGGF1, ZNF711, CPNE7, IGF2BP2, GAS2L2, IDO1, IPO11, GSPT2, MAFA, SELENOW, LDAH, EIF3H, JADE3, NEK2, PNRC2, CSAG3, CAMSAP2, ZRANB3, EDN1, E2F5, KIF4A, FMNL1,
CIBAR2, MAGEA2, CYP21A2, NAF1, AOC3, SCGB3A2, DIO3, KRTAP1-4, RBM15B, KCNK2, NOC4L, ZMIZ2, OR8H3, OR4A15, MRPL20, ARPC3P3, HMGB4, BIN2, LOC652276, GNG10, C3orf22, FAM43A, HBQ1, CCNH, C1orf21,
CPS1-IT1, CEP126, NDUFB10, FAM20B, ATP1B1, LOC389842, GHRLOS, LOC148709, YIPF4, IRF2BPL, HMGB3P30, QSOX1, REM2, ABHD12, ADAMTS14, ATP5MJ, MYOZ2, COG1, RFX1, CNTNAP5, DNAJB7, LIAT1, PEBP1, TPM2, AGBL2,
DIAPH2, HOXC12, NOP14-AS1, ADI1, CLDND2, CCSER1, FKBP8, MAP2K4, JPH4, WDR37, FAM216B, CHM, KCTD1, MROH6, RAD18, TBC1D10A, CISH, EGR1, SH3RF3, VTI1B, ZNF580, NPHS2, MSRA, DCAF4L2, CAMK1G,
TBATA, ELMO2, CHIC1, PRICKLE4, ZNF813, ABCC1, OR10A4, SNAPC3, SLC27A2, LDB2, LINC00654, KIAA1549, ZNF727, SLITRK5, GCGR, AOX1, ATP5MC1, FOXE1, UTP3, ZNF510, EIF4ENIF1, SF3B6, GRIK1, CCDC169, TMEM8B,
FCER1G, KCNN1, SRD5A1, PTF1A, XIAP, GUCY2F, SEC63, PNPLA1, SPINK9, EPHA4, EFCC1, GJA10, CRYBG1, SPATA2L, TTC9, DDA1, ACBD4, CCN4, ZNF746, TMED6, KLHL5, PCDHGA4, LONRF1, GGPS1, TOMM22,
METTL8, SMURF2, HTR3A, PPP2R5E, CFAP263, ROPN1L, DYRK3, TRMT61A, C20orf96, BRD2, RAB36, BLZF1, ASNS
